Organism: Danio rerio
Source: Alliance of Genome Resources disease annotations
Evidence codes: IEA electronic annotation

Associated genes (3):
- atoh7 (atonal bHLH transcription factor 7): implicated via orthology, IEA based on ATOH7 (Hsa)
- pdgfbb (platelet derived growth factor subunit Bb): implicated via orthology, IEA based on PDGFB (Hsa)
- pdgfba (platelet derived growth factor subunit Ba): implicated via orthology, IEA based on PDGFB (Hsa)

Disease: persistent hyperplastic primary vitreous
A developmental vitreous disease that is characterized by leukocoria, strabismus and vision loss, caused by failure of primary vitreous and hyaloid vasculature to regress during embryological development.
Identifier: DOID:0060282
Synonyms: persistent fetal vasculature syndrome; persistent hyaloid arteries; Persistent Hyaloid Artery; persistent hyaloid vasculature; persistent hyaloid vasculatures
Parent terms: is a Eye Abnormalities; is a vitreous disease
